Relations of Homo sapiens MCTP1 in MSigDB transcription factor motif sets, through Pathway Commons

MCTP1 has its expression controlled by ATF2; CEBPA; ETS1; HNF1A; JUN; NFIL3; POU2F1.